Elevated expression in Salivary duct cells (cell type)
Homo sapiens, Human Protein Atlas

Genes (175):
- ADGRA1: (cell type enhanced, 27.1 nCPM)
- ADGRF1: (cell type enhanced, 274.7 nCPM)
- AHNAK2: (cell type enhanced, 122.6 nCPM)
- AKR1C2: (cell type enhanced, 704.0 nCPM)
- ALDH1A3: (cell type enhanced, 670.9 nCPM)
- AMTN: (cell type enhanced, 4.8 nCPM)
- ANXA3: (cell type enhanced, 301.8 nCPM)
- ARHGEF16 (Rho guanine nucleotide exchange factor 16): (cell type enhanced, 47.7 nCPM)
- ARRDC2: (cell type enhanced, 107.3 nCPM)
- ARTN: (cell type enhanced, 8.4 nCPM)
- ATP1A1: (cell type enhanced, 1630.3 nCPM)
- ATP1B1: (cell type enhanced, 2049.9 nCPM)
- ATP6V0A4: (cell type enhanced, 308.5 nCPM)
- ATP6V1B1: (cell type enhanced, 87.7 nCPM)
- ATP6V1C2: (cell type enhanced, 744.6 nCPM)
- ATP7B: (cell type enhanced, 81.1 nCPM)
- AZGP1: (cell type enhanced, 949.0 nCPM)
- BARX1: (cell type enhanced, 1.4 nCPM)
- BARX2: (cell type enhanced, 249.9 nCPM)
- BMP3: (cell type enhanced, 37.8 nCPM)
- C20orf202: (cell type enhanced, 1.1 nCPM)
- CAMK2N1: (cell type enhanced, 470.4 nCPM)
- CCDC160: (cell type enhanced, 21.7 nCPM)
- CCL28: (cell type enhanced, 319.8 nCPM)
- CD24: (cell type enhanced, 1892.2 nCPM)
- CEACAM6: (cell type enhanced, 293.3 nCPM)
- CFI: (cell type enhanced, 13.3 nCPM)
- CHAD: (cell type enhanced, 15.3 nCPM)
- CIB1: (cell type enhanced, 645.2 nCPM)
- CLDN8: (cell type enhanced, 102.9 nCPM)
- CPA4: (group enriched, 382.0 nCPM)
- CRACR2A: (cell type enhanced, 115.3 nCPM)
- CTSD (cathepsin D): (cell type enhanced, 17.3 nCPM)
- CX3CL1: (cell type enhanced, 71.3 nCPM)
- CYP1A1: (cell type enhanced, 5.2 nCPM)
- CYP1B1: (cell type enhanced, 203.5 nCPM)
- CYP26A1: (cell type enhanced, 6.9 nCPM)
- CYP4F12: (cell type enhanced, 39.0 nCPM)
- DDIT4L (DNA damage inducible transcript 4 like): (cell type enhanced, 28.6 nCPM)
- DEFB1: (cell type enhanced, 1189.9 nCPM)
- DHRS3: (cell type enhanced, 420.9 nCPM)
- DUOX2: (group enriched, 383.1 nCPM)
- DUOXA2: (cell type enhanced, 248.8 nCPM)
- EDAR: (cell type enhanced, 22.3 nCPM)
- EDIL3: (cell type enhanced, 266.4 nCPM)
- EDN2: (cell type enhanced, 56.2 nCPM)
- ENPP4: (cell type enhanced, 154.0 nCPM)
- ENSG00000251537: (cell type enhanced, 8.6 nCPM)
- ENSG00000258691: (cell type enhanced, 5.9 nCPM)
- ENSG00000258881: (cell type enhanced, 57.7 nCPM)
- EPN3: (cell type enhanced, 32.7 nCPM)
- ESM1: (cell type enhanced, 16.4 nCPM)
- EYA2: (cell type enhanced, 806.3 nCPM)
- FBLN2: (cell type enhanced, 97.0 nCPM)
- FGFBP1: (cell type enhanced, 571.8 nCPM)
- FOXC1: (cell type enhanced, 204.7 nCPM)
- FOXQ1: (cell type enhanced, 144.5 nCPM)
- FUT2: (cell type enhanced, 257.1 nCPM)
- GABRP: (cell type enhanced, 316.6 nCPM)
- GBP3: (cell type enhanced, 90.0 nCPM)
- GCNT3: (cell type enhanced, 113.0 nCPM)
- GGT6: (cell type enhanced, 76.4 nCPM)
- GPR12: (cell type enhanced, 20.6 nCPM)
- GPRC5C: (cell type enhanced, 157.4 nCPM)
- GPX2: (cell type enhanced, 2781.9 nCPM)
- HES7: (cell type enhanced, 2.0 nCPM)
- HMCN1: (cell type enhanced, 252.3 nCPM)
- HRK (harakiri, BCL2 interacting protein): (cell type enhanced, 42.3 nCPM)
- HSD11B2: (cell type enhanced, 338.1 nCPM)
- IL19: (cell type enhanced, 45.1 nCPM)
- IL34: (cell type enhanced, 61.2 nCPM)
- ILDR1: (cell type enhanced, 25.0 nCPM)
- INHBB: (cell type enhanced, 37.1 nCPM)
- INPP5J (inositol polyphosphate-5-phosphatase J): (cell type enhanced, 24.8 nCPM)
- KCNIP3: (cell type enhanced, 30.0 nCPM)
- KCNK5: (cell type enhanced, 220.8 nCPM)
- KLHDC7A: (cell type enhanced, 8.5 nCPM)
- KLK15: (cell type enhanced, 14.2 nCPM)
- KLK5 (kallikrein related peptidase 5): (cell type enhanced, 69.2 nCPM)
- KLK6: (group enriched, 411.2 nCPM)
- KLK7: (group enriched, 306.6 nCPM)
- KLK8: (cell type enhanced, 21.5 nCPM)
- KRT19: (cell type enhanced, 4002.9 nCPM)
- KRT7: (cell type enhanced, 1683.3 nCPM)
- KRT80: (cell type enhanced, 86.8 nCPM)
- LCN2: (cell type enhanced, 4478.4 nCPM)
- LGALS3: (cell type enhanced, 1971.6 nCPM)
- LHFPL7: (cell type enhanced, 9.8 nCPM)
- LRRC26: (cell type enhanced, 159.2 nCPM)
- LTK: (cell type enhanced, 23.0 nCPM)
- LZTS3: (cell type enhanced, 41.0 nCPM)
- MACC1: (cell type enhanced, 457.0 nCPM)
- MBOAT2 (membrane bound glycerophospholipid O-acyltransferase 2): (cell type enhanced, 712.9 nCPM)
- MED24: (cell type enhanced, 274.8 nCPM)
- MESP1: (cell type enhanced, 56.3 nCPM)
- MOCOS: (cell type enhanced, 50.4 nCPM)
- MSLN: (cell type enhanced, 115.0 nCPM)
- MUC1: (cell type enhanced, 75.7 nCPM)
- MUC16: (cell type enhanced, 460.6 nCPM)
- MUC20: (cell type enhanced, 8.2 nCPM)
- MUC4: (cell type enhanced, 14.1 nCPM)
- MYMX: (cell type enhanced, 2.3 nCPM)
- NBEAL2: (cell type enhanced, 88.5 nCPM)
- NEURL3: (cell type enhanced, 97.6 nCPM)
- NINL: (cell type enhanced, 173.7 nCPM)
- NKX2-3: (cell type enhanced, 5.0 nCPM)
- NQO1: (cell type enhanced, 558.0 nCPM)
- NRG4: (cell type enhanced, 97.0 nCPM)
- NTN1: (cell type enhanced, 327.7 nCPM)
- OTX1: (cell type enhanced, 12.5 nCPM)
- PADI1 (peptidyl arginine deiminase 1): (cell type enhanced, 1.8 nCPM)
- PCDH1: (cell type enhanced, 80.5 nCPM)
- PCDHB15: (cell type enhanced, 4.9 nCPM)
- PDP1: (cell type enhanced, 95.0 nCPM)
- PGLYRP4: (cell type enhanced, 4.6 nCPM)
- PIK3R3: (cell type enhanced, 44.7 nCPM)
- PLAAT4 (phospholipase A and acyltransferase 4): (cell type enhanced, 266.5 nCPM)
- PLEKHS1: (cell type enhanced, 143.8 nCPM)
- PPARGC1A: (cell type enhanced, 714.2 nCPM)
- PROKR2: (group enriched, 15.2 nCPM)
- PROM2 (prominin 2): (cell type enhanced, 178.8 nCPM)
- PRR15L: (cell type enhanced, 81.9 nCPM)
- PRR5L: (cell type enhanced, 109.3 nCPM)
- PRSS22 (serine protease 22): (cell type enhanced, 18.1 nCPM)
- PTGES: (cell type enhanced, 118.5 nCPM)
- PTPRU: (cell type enhanced, 66.8 nCPM)
- PYGB: (cell type enhanced, 282.6 nCPM)
- RAB15: (cell type enhanced, 140.0 nCPM)
- RAI14: (cell type enhanced, 419.0 nCPM)
- RARB: (cell type enhanced, 285.9 nCPM)
- RDH10: (cell type enhanced, 569.2 nCPM)
- RHBDL2: (cell type enhanced, 133.1 nCPM)
- RNF207: (cell type enhanced, 57.7 nCPM)
- RRAGD: (cell type enhanced, 253.7 nCPM)
- RUNX1: (cell type enhanced, 1811.7 nCPM)
- RUNX2: (cell type enhanced, 518.3 nCPM)
- SCNN1A: (cell type enhanced, 508.6 nCPM)
- SCNN1B: (cell type enhanced, 428.5 nCPM)
- SCNN1G: (cell type enhanced, 190.9 nCPM)
- SERINC2: (cell type enhanced, 317.9 nCPM)
- SH2D4A: (cell type enhanced, 181.5 nCPM)
- SIX1: (cell type enhanced, 68.1 nCPM)
- SIX2: (cell type enhanced, 30.2 nCPM)
- SLC15A2: (cell type enhanced, 157.7 nCPM)
- SLC25A23: (cell type enhanced, 94.5 nCPM)
- SLC26A9: (cell type enhanced, 25.1 nCPM)
- SLC4A11: (cell type enhanced, 98.2 nCPM)
- SLC9A2: (cell type enhanced, 73.7 nCPM)
- SLPI: (cell type enhanced, 7577.7 nCPM)
- SORD: (cell type enhanced, 168.3 nCPM)
- SPTSSB (serine palmitoyltransferase small subunit B): (cell type enhanced, 76.4 nCPM)
- SRARP: (group enriched, 24.7 nCPM)
- ST6GAL1: (cell type enhanced, 573.3 nCPM)
- SYT7 (synaptotagmin 7): (cell type enhanced, 121.6 nCPM)
- SYTL2: (cell type enhanced, 367.9 nCPM)
- SYTL5: (cell type enhanced, 50.7 nCPM)
- TFCP2L1: (cell type enhanced, 2546.6 nCPM)
- TGFB2: (cell type enhanced, 514.2 nCPM)
- TLX1: (cell type enhanced, 10.6 nCPM)
- TMEM213: (cell type enhanced, 423.2 nCPM)
- TMEM61: (cell type enhanced, 54.3 nCPM)
- TMPRSS13: (cell type enhanced, 17.2 nCPM)
- TMPRSS4: (cell type enhanced, 442.9 nCPM)
- TRPM4: (cell type enhanced, 89.1 nCPM)
- TSHZ2: (cell type enhanced, 1470.9 nCPM)
- TSPAN1: (cell type enhanced, 1518.3 nCPM)
- UGT1A6: (cell type enhanced, 1.1 nCPM)
- VEGFC: (cell type enhanced, 60.1 nCPM)
- VSTM2L: (cell type enhanced, 119.5 nCPM)
- WDR72: (cell type enhanced, 581.1 nCPM)
- WFDC2: (cell type enhanced, 38883.0 nCPM)
- WNT4: (cell type enhanced, 30.8 nCPM)
- WNT5B: (cell type enhanced, 150.8 nCPM)
- WNT7B: (cell type enhanced, 31.9 nCPM)
- ZSCAN4: (cell type enhanced, 1.4 nCPM)
